# Granulocyte-monocyte progenitor, Umbilical cord blood

Organism: Homo sapiens
Source: CellMarker 2.0
Tissue: Umbilical cord blood
Condition: normal

Marker genes (118):
- ADK (adenosine kinase): single-cell sequencing (PMID 29167569)
- ALDH4A1 (aldehyde dehydrogenase 4 family member A1): single-cell sequencing (PMID 29167569)
- ANXA1 (annexin A1): single-cell sequencing (PMID 29167569)
- AP3S1 (adaptor related protein complex 3 subunit sigma 1): single-cell sequencing (PMID 29167569)
- APLP2 (amyloid beta precursor like protein 2): single-cell sequencing (PMID 29167569)
- APPL1 (adaptor protein, phosphotyrosine interacting with PH domain and leucine zipper 1): single-cell sequencing (PMID 29167569)
- AREG (amphiregulin): single-cell sequencing (PMID 29167569)
- ASPM (assembly factor for spindle microtubules): single-cell sequencing (PMID 29167569)
- B3GALNT1 (beta-1,3-N-acetylgalactosaminyltransferase 1 (Globoside blood group)): single-cell sequencing (PMID 29167569)
- BTF3L4 (basic transcription factor 3 like 4): single-cell sequencing (PMID 29167569)
- CALCOCO2 (calcium binding and coiled-coil domain 2): single-cell sequencing (PMID 29167569)
- CALR (calreticulin): single-cell sequencing (PMID 29167569)
- CASQ1 (calsequestrin 1): single-cell sequencing (PMID 29167569)
- CCDC181 (coiled-coil domain containing 181): single-cell sequencing (PMID 29167569)
- CCNE2 (cyclin E2): single-cell sequencing (PMID 29167569)
- CD38 (CD38 molecule): single-cell sequencing (PMID 29167569)
- CD96 (CD96 molecule): single-cell sequencing (PMID 29167569)
- CDKN3 (cyclin dependent kinase inhibitor 3): single-cell sequencing (PMID 29167569)
- CIAO2A (cytosolic iron-sulfur assembly component 2A): reported as FAM96A; single-cell sequencing (PMID 29167569)
- CIMAP3 (ciliary microtubule associated protein 3): single-cell sequencing (PMID 29167569)
- CLEC12A (C-type lectin domain family 12 member A): single-cell sequencing (PMID 29167569)
- CLSPN (claspin): single-cell sequencing (PMID 29167569)
- COMMD5 (COMM domain containing 5): single-cell sequencing (PMID 29167569)
- CP (ceruloplasmin): single-cell sequencing (PMID 29167569)
- CPA3 (carboxypeptidase A3): single-cell sequencing (PMID 29167569)
- CRNDE (colorectal neoplasia differentially expressed): single-cell sequencing (PMID 29167569)
- CSF3R (colony stimulating factor 3 receptor): single-cell sequencing (PMID 29167569)
- CST7 (cystatin F): single-cell sequencing (PMID 29167569)
- CSTA (cystatin A): single-cell sequencing (PMID 29167569)
- CTSG (cathepsin G): single-cell sequencing (PMID 29167569)
- DENND10 (DENN domain containing 10): reported as FAM45A; single-cell sequencing (PMID 29167569)
- DEPDC7 (DEP domain containing 7): single-cell sequencing (PMID 29167569)
- ELANE (elastase, neutrophil expressed): single-cell sequencing (PMID 29167569)
- EPX (eosinophil peroxidase): single-cell sequencing (PMID 29167569)
- ERAP2 (endoplasmic reticulum aminopeptidase 2): single-cell sequencing (PMID 29167569)
- F13A1 (coagulation factor XIII A chain): single-cell sequencing (PMID 29167569)
- FCGR2A (Fc gamma receptor IIa): single-cell sequencing (PMID 29167569)
- FNDC3B (fibronectin type III domain containing 3B): single-cell sequencing (PMID 29167569)
- GAPDHP42 (glyceraldehyde 3 phosphate dehydrogenase pseudogene 42): single-cell sequencing (PMID 29167569)
- GCNT1 (glucosaminyl (N-acetyl) transferase 1): single-cell sequencing (PMID 29167569)
- HAL (histidine ammonia-lyase): single-cell sequencing (PMID 29167569)
- HGF (hepatocyte growth factor): single-cell sequencing (PMID 29167569)
- HTATSF1 (HIV-1 Tat specific factor 1): single-cell sequencing (PMID 29167569)
- IFNAR2 (interferon alpha and beta receptor subunit 2): single-cell sequencing (PMID 29167569)
- IGFBP7 (insulin like growth factor binding protein 7): single-cell sequencing (PMID 29167569)
- IGLL1 (immunoglobulin lambda like polypeptide 1): single-cell sequencing (PMID 29167569)
- IL1RAP (interleukin 1 receptor accessory protein): single-cell sequencing (PMID 29167569)
- KBTBD11 (kelch repeat and BTB domain containing 11): single-cell sequencing (PMID 29167569)
- KCNE3 (potassium voltage-gated channel subfamily E regulatory subunit 3): single-cell sequencing (PMID 29167569)
- LDHA (lactate dehydrogenase A): single-cell sequencing (PMID 29167569)
- LGALS1 (galectin 1): single-cell sequencing (PMID 29167569)
- LRPPRC (leucine rich pentatricopeptide repeat containing): single-cell sequencing (PMID 29167569)
- M1AP (meiosis 1 associated protein): single-cell sequencing (PMID 29167569)
- MAMDC2 (MAM domain containing 2): single-cell sequencing (PMID 29167569)
- MAP3K8 (mitogen-activated protein kinase kinase kinase 8): single-cell sequencing (PMID 29167569)
- MCM10 (minichromosome maintenance 10 replication initiation factor): single-cell sequencing (PMID 29167569)
- MCM4 (minichromosome maintenance complex component 4): single-cell sequencing (PMID 29167569)
- MCM6 (minichromosome maintenance complex component 6): single-cell sequencing (PMID 29167569)
- MGST1 (microsomal glutathione S-transferase 1): single-cell sequencing (PMID 29167569)
- MPO (myeloperoxidase): single-cell sequencing (PMID 29167569)
- MS4A2 (membrane spanning 4-domains A2): single-cell sequencing (PMID 29167569)
- MS4A3 (membrane spanning 4-domains A3): single-cell sequencing (PMID 29167569)
- MTND4P15 (MT-ND4 pseudogene 15): single-cell sequencing (PMID 29167569)
- MUC1 (mucin 1, cell surface associated): single-cell sequencing (PMID 29167569)
- MYBL2 (MYB proto-oncogene like 2): single-cell sequencing (PMID 29167569)
- NIBAN1 (niban apoptosis regulator 1): reported as FAM129A; single-cell sequencing (PMID 29167569)
- NOG (noggin): single-cell sequencing (PMID 29167569)
- NPM1P37 (nucleophosmin 1 pseudogene 37): single-cell sequencing (PMID 29167569)
- NQO1 (NAD(P)H quinone dehydrogenase 1): single-cell sequencing (PMID 29167569)
- NUCB2 (nucleobindin 2): single-cell sequencing (PMID 29167569)
- NUF2 (NUF2 component of NDC80 kinetochore complex): single-cell sequencing (PMID 29167569)
- PCLAF (PCNA clamp associated factor): reported as KIAA0101; single-cell sequencing (PMID 29167569)
- PDE3B (phosphodiesterase 3B): single-cell sequencing (PMID 29167569)
- PEG3 (paternally expressed 3): single-cell sequencing (PMID 29167569)
- PLD1 (phospholipase D1): single-cell sequencing (PMID 29167569)
- PLEK (pleckstrin): single-cell sequencing (PMID 29167569)
- PRTN3 (proteinase 3): single-cell sequencing (PMID 29167569)
- PTPN14 (protein tyrosine phosphatase non-receptor type 14): single-cell sequencing (PMID 29167569)
- PTPRE (protein tyrosine phosphatase receptor type E): single-cell sequencing (PMID 29167569)
- PYGL (glycogen phosphorylase L): single-cell sequencing (PMID 29167569)
- RAB3D (RAB3D, member RAS oncogene family): single-cell sequencing (PMID 29167569)
- RAB44 (RAB44, member RAS oncogene family): single-cell sequencing (PMID 29167569)
- RAD51AP1 (RAD51 associated protein 1): single-cell sequencing (PMID 29167569)
- RETSAT (retinol saturase): single-cell sequencing (PMID 29167569)
- RMI2 (RecQ mediated genome instability 2): single-cell sequencing (PMID 29167569)
- RNASE2 (ribonuclease A family member 2): single-cell sequencing (PMID 29167569)
- RNASE3 (ribonuclease A family member 3): single-cell sequencing (PMID 29167569)
- SDC4 (syndecan 4): single-cell sequencing (PMID 29167569)
- SELL (selectin L): single-cell sequencing (PMID 29167569)
- SERPINB1 (serpin family B member 1): single-cell sequencing (PMID 29167569)
- SHCBP1 (SHC binding and spindle associated 1): single-cell sequencing (PMID 29167569)
- SKA3 (spindle and kinetochore associated complex subunit 3): single-cell sequencing (PMID 29167569)
- SMIM24 (small integral membrane protein 24): single-cell sequencing (PMID 29167569)
- SPON2 (spondin 2): single-cell sequencing (PMID 29167569)
- SUCNR1 (succinate receptor 1): single-cell sequencing (PMID 29167569)
- TCF19 (transcription factor 19): single-cell sequencing (PMID 29167569)
- TLR4 (toll like receptor 4): single-cell sequencing (PMID 29167569)
- TM7SF3 (transmembrane 7 superfamily member 3): single-cell sequencing (PMID 29167569)
- TMT1B (thiol methyltransferase 1B): single-cell sequencing (PMID 29167569)
- TNFSF13B (TNF superfamily member 13b): single-cell sequencing (PMID 29167569)
- TPPP3 (tubulin polymerization promoting protein family member 3): single-cell sequencing (PMID 29167569)
- TPSAB1 (tryptase alpha/beta 1): single-cell sequencing (PMID 29167569)
- TPSB2 (tryptase beta 2): single-cell sequencing (PMID 29167569)
- TPSD1 (tryptase delta 1): single-cell sequencing (PMID 29167569)
- TRGC1 (T cell receptor gamma constant 1): single-cell sequencing (PMID 29167569)
- TRGC2 (T cell receptor gamma constant 2): single-cell sequencing (PMID 29167569)
- TTK (TTK protein kinase): single-cell sequencing (PMID 29167569)
- TYMSOS (TYMS opposite strand RNA): single-cell sequencing (PMID 29167569)
- UBE2J1 (ubiquitin conjugating enzyme E2 J1): single-cell sequencing (PMID 29167569)
- UBTD2 (ubiquitin domain containing 2): single-cell sequencing (PMID 29167569)
- UHRF1 (ubiquitin like with PHD and ring finger domains 1): single-cell sequencing (PMID 29167569)
- USP13 (ubiquitin specific peptidase 13): single-cell sequencing (PMID 29167569)
- VDAC1 (voltage dependent anion channel 1): single-cell sequencing (PMID 29167569)
- VIM (vimentin): single-cell sequencing (PMID 29167569)
- VMP1 (vacuole membrane protein 1): single-cell sequencing (PMID 29167569)
- VPREB1 (V-set pre-B cell surrogate light chain 1): single-cell sequencing (PMID 29167569)
- ZFP37 (ZFP37 zinc finger protein): single-cell sequencing (PMID 29167569)
- ZNF714 (zinc finger protein 714): single-cell sequencing (PMID 29167569)

Cell Ontology: CL:0000837
Papers: Single-cell analysis reveals the continuum of human lympho-myeloid progenitor cells. Nature immunology 2017 (PMID 29167569)
